derivatives
Homo sapiens, Harmonizome dataset GeneRIF Biological Term Annotations

Set type: biological term
Association: gene-biological term associations from literature-supported statements describing functions of genes
Measurement: association by literature curation

Genes (97):
SREBF1, ALOX5, NCAM1, NFKB1, BDKRB2, TRPV4, CASP3, BLM, OR51E2, EGFR, MDM2, MC4R, SIGLEC5, SLC22A6, BACE1, VEGFA, NR1H3, CAPN1, MMP9, CLCNKB, CXCL8, SIGLEC9, KLF1, ADORA2B, CMPK1,
BMPR2, MMP14, SMARCA4, MYC, ABCC2, CYP7B1, CA9, ABCB1, PLK1, APP, DGAT1, APOC2, ALB, CDC42, PRKAA1, HIF1A, CBFB, PARP1, PAEP, VDR, IDO1, CAMP, PLD2, C3, SIGLEC7,
ESR1, PTGES, CAMK2G, PTGS2, PHYH, CA2, MC5R, RUNX1, PRKACA, SOD1, ALDH1A2, CYP19A1, FTH1, GPER1, INS, TUBA1B, HBG1, PPARG, HYAL1, KIN, KDR, CSN2, EIF4E, LRRK2, MTHFR,
DPYD, MC3R, COL4A1, CTTN, ANXA1, PAX3, STAT3, LGALS1, PON1, CA14, MGMT, HNF1B, TGFB1, SLC22A9, CLCNKA, EYA3, HSPB1, AMHR2, INSIG2, PLG, TP53, ABCA1
